Disease: AIDS (Disease)
Species: Homo sapiens
Database: DisGeNET, all sources
UMLS: C3826758
Class: Disease or Syndrome

Score below 0.1, mostly text-mined (24):
APOE, CCR5, GSTM1, GSTT1, ITIH4, POLA1, PLA2G1B, PPIA, S100B, CCL3, CCL4, CCL18, CXCL12, TAP1, VDR, XRCC1, CXCR4, CUL5, CD274, POLR1H, APOBEC3G, APOBEC3F, MIR150, MIR146B
